# NFKBIZ (NFKB inhibitor zeta) (part 2 of 2)

Organism: Homo sapiens
Source: TFLink, small- and large-scale evidence

Targets, continued:
SPESP1, TXNDC15, REXO1, INSR, MCU, UBE2I, SLC11A2, TOMM20, CD55, TCIRG1, RAMAC, PSME3IP1, BRWD3, TGIF2, NAA20, KDM2A, LRPAP1, VPS4A, HSD17B7, PRDX3, PSRC1, SPRY1, SPIRE2, EOLA1, AP2A1,
SEMA3F, NUMB, DEFB4A, HHATL, CACYBP, PLOD3, MRPL20, LHFPL4, GAPVD1, MCM8, AHCY, SEC61A2, KANK4, DRAM2, HNRNPAB, EMILIN2, SLC35B3, IQCE, PRXL2B, AVPI1, TUT1, C5AR1, ALKBH5, SHF, DIS3L,
BPHL, RTBDN, KCNQ2, PIK3R3, KIFC3, PAQR4, ZDHHC8, SPRING, ADAM22, TTC5, NEK8, PCGF2, ARHGEF12, TSEN54, NUDC, CAPN5, TBC1D19, JARID2, NDUFS6, KCTD1, PGAP4, NMT1, NOC3L, PRAG1, ADAM9,
HACL1, CRIM1, KLHL5, SAT2, ILKAP, CCDC102B, RNF145, HDAC11, RDH10, GAS2, H2BC14, JMJD6, PABPN1, STX17, PDHX, C9orf85, DNAJB5, PTBP3, SLAIN2, HPN, BTG3, MED1, IGLV4-69, ECE2, VIP,
TOM1, COASY, DGUOK, PHKB, CCDC125, COP1, CCDC92, NUTM1, RALA, FAM220A, MRPL50, TTC12, PTMA, BIN3, SLC38A1, SLC25A44, PROSER1, IFT38, AARS2, CRADD, VKORC1, SLC23A1, ZGPAT, RPS15, ZNRF1,
NIPSNAP2, CKLF, TBX15, ZSCAN5A, PSMA7, EXOC4, PDIA6, TMPPE, PSPH, OSCAR, RAB14, TRIP10, APOB, BRD2, ZSWIM3, WDR77, DDR1, FANCC, TRMT5, PTPN1, SREK1, TBCD, SAYSD1, RTTN, BST2,
MEIS1, TERF2IP, IDH3A, GPR146, NBPF11, SLC22A10, ALOXE3, ABHD1, SNX13, GGACT, MRPL47, YTHDC1, TMEM131L, TXNRD1, AKAP13, DNAAF11, TLCD2, COA1, GTF2A1, UBR4, TMEM272, PACSIN3, PIF1, COPS8, DLX2,
ZBTB35, NUPR1, SRARP, RRP12, CEMP1, ZNF774, MT1F, DDX31, NCOA6, IL4I1, SEPTIN8, RPS24, TMEM256-PLSCR3, BCL9L, TMEM150B, SNAI1, ATG3, COTL1, RAB27A, WSB2, ORMDL2, NEK1, WDFY3, RACK1, JOSD1,
ZNF443, SPCS3, TOB2, OSBP2, DNAJB1, MC5R, CALR3, ZDHHC16, TEAD3, FAM86B2, TSC22D1, MARCKS, MRPL18, CEP290, CC2D1A, EIF2D, SLC25A10, ETF1, MAMDC2, C12orf43, NUMA1, FNIP1, ASPSCR1, BPNT2, TMEM140,
ADD1, ATF4, H2BC15, CCNI, ZDHHC17, NRL, MRPS17, KCTD7, RHOA, MLST8, ANP32A, AVIL, POLR2B, DVL2, MOGS, GPN3, SSU72, BRAF, PRPSAP2, SMYD2, WDR83OS, SNTB2, TPT1, NCOA5, CORO1A,
SUSD6, POMGNT1, DENND2B, FXR2, ZNF268, PPARD, CASZ1, CYP2D6, SLCO4A1, PPIF, ZNF10, TIGAR, ZMYM5, ACOT8, WIPI1, GTF3C3, CLEC16A, SMO, TRMT6, PECR, TSEN34, PHLDB1, C1RL, RHPN2, GCFC2,
TIMM44, NUDT3, ACTR2, GLG1, HS2ST1, PPARGC1A, AHNAK, ITIH1, DCBLD2, FAM186A, UBE2N, NECTIN2, TNFAIP1, TRPC1, H2AC11, PRND, RPL27A, SLC66A2, RNPEP, FCHSD2, CYB5A, NUP62, BNIP1, SERPINA11, SVIL,
OSBP, BTN3A1, USF2, MYL5, WDR25, EXOSC10, RUSF1, TFAM, CERS4, ABCB8, BIN1, NXPE3, TPK1, TMCO1, CNNM4, PYURF, HIP1, EHMT1, GRPEL1, TGIF1, PKHD1L1, HUS1, CHST12, SPCS1, CCDC137,
TNIP1, IRF2, SERPINA1, OMA1, ARMC2, CARS2, ARID5A, LMBRD1, TOMM5, COX7A2, HID1, ZNF784, SUGT1, SOX18, GMNN, ZNG1B, ACBD5, LMLN, METTL3, PAWR, MGRN1, RBM12B, CTNNBL1, UBALD1, SAP30BP,
PANK3, RAP1GAP, SDCBP, SIAH2, ALDH1B1, LRRC49, NOP14, THPO, COG3, LMBR1, RREB1, BPIFB1, HEMK1, IL17RE, CFAP43, SOX9, PUM2, SNX22, DLX1, ZNF570, TEP1, COL16A1, CCND1, EXOC5, ANLN,
RCL1, BAHCC1, FEN1, PIGW, FRG1, ATP6V0C, COX6B1, MFSD12, HARBI1, XPO4, NDUFA5, SUPT6H, AGMAT, NRM, TBC1D12, GLCCI1, SLC25A42, APOA2, GINS3, VPS16, RBAK, ACSS3, MRPL16, GNL3, WASF2,
LINS1, SNRNP27, TNFAIP2, NFATC3, HMBS, RNF114, YPEL3, TIMM13, RNF20, NEK7, ARHGAP1, MTMR14, GRHPR, BTBD7, TMEM121, POP7, HSBP1L1, TMEM107, SLC4A11, HOMER1, RING1, STARD3NL, UQCC6, RAB42, PELP1,
TANGO2, SPRYD4, GPR156, TRIB3, ARPC4-TTLL3, MKNK1, ARL6IP4, H2BC4, THNSL1, ECHDC1, PLA2G12A, SAMD15, CCDC86, HAUS8, TMEM131, TINAG, RBM24, ERAL1, SAP18, ZEB1, WASL, VPS37C, LRWD1, MADD, CABLES1,
FANCL, SPTB, SUPT5H, PIGB, CPSF3, ATPAF2, PGBD3, FBXO22, ARF4, TSNAX-DISC1, CFAP206, TAF15, AAK1, IL5, HOMER3, GADD45A, NXT1, SRSF7, KCNG3, RTRAF, CCDC57, DHX40, H4C1, ASF1A, SLC25A22,
NOM1, ACP1, SREBF2, YBEY, MAP2K5, SERINC1, SDC4, SPATA1, MYOM1, TRAF2, SH3PXD2B, DAB1, NELFCD, FAM222A, TMEM167A, SMPD3, PHGDH, PTK6, DGKE, FSD1, LEO1, PKD1L2, SH3PXD2A, ZNF248, PSMC3IP,
ALG5, RASAL2, LSS, GATD1, ZNF317, HMGCS1, FGL1, TGIF2-RAB5IF, ATP7B, ETV6, B4GALT1, SUV39H1, YAP1, RNF19B, RPAP1, KRI1, GPR37L1, DMAC2, PRMT7, KMT2C, PTRH2, AUTS2, IQSEC1, IGF2BP1, PPP6C,
NDOR1, POLR1C, DNPH1, SP110, SYCE3, USP6NL, ZSCAN10, PPP1R9B, CAPN10, CLPX, BAIAP3, PDS5B, ITGB5, NECTIN3, SCAND3, SCN2A, ORC3, AFG2B, USE1, PCDHB13, PTCD2, FNBP1, BAG2, MEX3A, PRPF8,
CARTPT, EIF2B1, LPGAT1, ASTN2, RMI2, MAFB, NUDT13, PLEKHA4, CRTC3, PANK4, PIP5K1A, FCGRT, R3HCC1L, GATC, GTF2B, KIF9, NOMO3, EXOC7, EED, RNF38, PIGBOS1, NPTN, RAB11FIP1, RAB32, SF3A1,
DYNC2I1, RAB40B, MTDH, PHOSPHO2, SPATS2L, AADAT, ANAPC16, ZKSCAN5, SPG7, RAD9B, ZNF526, LMNA, VPS25, ZNF483, PLK3, RPL27, MBD4, KAT8, TNFAIP3, CKAP2L, SEL1L2, FRS3, INO80B-WBP1, LSM10, MTMR2,
ESRRA, ZNF345, RNPS1, MBTPS2, DCTN4, GTPBP3, HNRNPUL1, TMEM33, USO1, C16orf86, GSDMD, SHOC1, UBAP2, TMSB10, SPAG16, KPNA6, NHERF1, LMAN1, AKAP9, PLAGL2, ARHGAP40, CRLS1, CHSY1, CFAP210, RPS21,
FAHD2A, ZNF766, DIAPH3, SMG1, HDAC5, ZNF827, PRMT2IP, EP400P1, FMC1, KCTD8, FOXJ1, NINJ1, PAFAH1B3, ZNF574, BAG5, PSMC2, CREBBP, MRPL9, UBXN2B, LRRC41, ZMYND8, PPP2R2A, MYO5C, WAC, ZCCHC17,
STC2, CENPU, CISD1, HIGD2B, RABL3, TAP2, NEK4, U2AF1L4, LMNB2, GFER, SMAP1, OTULIN, RAD50, SLC12A4, PPA2, NR5A1, ARRDC3, MED4, HSD11B1L, CBLB, UPF3A, NTMT1, EXD2, GSTA4, PARP14,
S100P, C22orf46P, WEE1, HSBP1, PLAG1, ZC3H4, VPS18, AP3S2, SPRY2, EEF1G, CES1, TDRP, ATL1, CEP95, KAT5, RPS12, R3HDM2, UNC50, CSTF2T, PDE4DIP, SLC7A6OS, POLRMT, ABHD11, COMMD10, CIAO2B,
PITHD1, CWC22, SRSF4, C2orf76, ZNF587B, TXNDC9, TAF1C, COQ6, CCNG1, PGBD5, SLC22A23, MRPS28, BAIAP2, TMEM216, AHDC1, GFM1, TSPAN4, TTC7A, CKLF-CMTM1, ITGB2, MTMR4, FUT8, VWCE, BOK, SLC31A1,
DNAAF9, KLC2, MRO, OPA1, CASP9, FAM3C, CERS6, BRI3BP, TLCD3A, ITPRID2, ORAI1, EIF4B, SKIC3, ARFGAP3, TP53BP2, TLX2, RBKS, MARCHF7, OARD1, SLC3A2, MYO15B, ZC3H12A, STMN1, LRAT, PRR13,
ZKSCAN1, UBR5, NAPG, BROX, ZKSCAN2, ARB2A, WDR24, TPH2, CFAP58, NCAPG, PATL1, DAB2, VDAC1, SLC44A1, JMY, EVL, PIGM, NOL10, NT5C, SNTB1, EPM2A, YBX1, ATPSCKMT, CRTAP, TMEM138,
SMOX, SRRM5, CCDC138, METTL21A, VMA21, PRLR, KIAA0319, FAHD1, BAG3, STK3, ZFYVE21, CEP112, SMIM10L2B, SLC17A7, CFAP54, GIT2, NDUFS7, GTF2H3, TSSK3, RAI1, PARPBP, HNRNPF, RBAK-RBAKDN, SELENOP, SMG8,
ACOT2, POFUT1, PSMB9, PNPLA2, MPG, FOSL2, FBXO4, ANKAR, SNAP23, LEMD2, ITSN2, RPP30, NBAS, MDN1, ZDHHC21, RHOT1, PPP6R2, F11R, MIPOL1, ZFYVE27, TMCO6, PATL2, OGFOD2, CYCS, MCM3AP,
SVBP, NOL4L, RABEP2, SPATA20, AZIN2, COG8, LETM1, PDE2A, ERMAP, C1GALT1, ZNF800, H2AC6, KDM5B, C1orf56, RRBP1, MYO6, ZNF276, SEC24A, ERAP1, CAPRIN1, KIF13B, RAB33B, COQ5, PTCD1, RIDA,
WDFY1, AHCYL1, BCL7C, CNIH1, DDX51, ZNF547, NTAN1, MAT1A, NSUN6, OXSR1, ZMAT2, DUS4L, TIMM22, CHST10, PRPF40B, CCDC192, IP6K2, GLRX3, WSB1, CTSA, ZFAND2B, SERPINB1, PSIP1, CKS2, OGA,
TFEB, TMEM14B, RPL24, NMNAT1, FBXO33, GXYLT1, CATSPERB, AEBP2, IQGAP2, DRC9, PPP1R3C, ERVK3-1, OS9, BIRC5, CBX2, HDHD2, SHFL, ITPRIPL2, GNPAT, TAX1BP1, SEC14L5, DYRK2, EIF2AK2, MINDY1, TRIB1,
FAAH, ADPRS, TMEM147, RAP2C, MST1, PEX6, MAGOH, ANKRD12, MRPL17, MT1X, DOP1A, LIMK1, ZFP1, EBAG9, TAOK2, SETD4, NPW, MSL2, CYSTM1, EIF3F, IFT122, ALDOA, COPS2, ZNF792, RPRD1A,
UBA1, SMG6, ARHGEF7, SORBS1, SPSB2, CLDN19, DNMT3A, RFX2, SENP5, TTC28, HIF1AN, ZNF133, SYPL1, DDX39A, MAFA, PDGFRB, DRC4, GTF2A2, NRSN2, RHOF, AK6, RAB6A, WDR70, RAB21, ZNF770,
BAZ2B, RNF123, CHTF8, ZNF724, KIAA1958, FBXO38, MLLT6, PPIH, PLLP, SCARB2, SACK1D, COX4I1, ZMYND12, ZNF839, NDUFA2, CTSD, SLC12A9, VPS41, PUDP, PEG3, UPB1, SLF1, DUSP28, KLHL7, SLC17A6,
GREB1, FAM234B, KIAA1143, MAML2, PPIP5K2, ZNF696, RAB7A, H1-10, RBM19, YPEL2, CALD1, ZNF205, PIERCE1, CCDC177, TFE3, CPTP, PSMD2, TYSND1, ZNF776, C19orf53, HDIP1, APOC2, ACTB, SLTM, SH2D7,
STEAP2, EBPL, COMMD6, RNASEH2A, FAM161B, COA4, HOOK1, ALKBH6, ZFR, AARS1, OPA3, PTGES3L, TRIP4, UTP11, LTBP1, PLEKHB1, MEGF8, ZNF346, NPRL3, SRRD, GRK3, SLX4IP, UBE2D2, CCDC124, FBXL5,
KCNB1, CBLC, NDUFA6, TK1, HSPA9, POLR2A, FBXL12, UBA52, CYB5B, TMEM50A, LRBA, CTSV, EXOC3L1, NEMP1, SPACA9, ID3, PLXDC1, HMGB1, CCDC28A-AS1, PPM1J, SACK1G, FAM133B, GLI1, GET1, SPOCD1,
RBPJ, BDNF, TMX3, ZBTB14, MARS1, HIP1R, WDR18, TERF2, EPC1, POLR2L, SF1, CLDN7, ZNF57, ZNF841, ARHGDIA, MRPL36, RHOG, TNFRSF21, RBM15, MRPL32, ATP6V1G2-DDX39B, TMEM126A, P3H3, AP3B2, SLC35A5,
AKAP11, KLF11, APBA1, SLC38A5, MKRN2, BRME1, PNRC2, SHC1, BPTF, TOR3A, CEP19, ZNG1E, TOP1MT, USP35, GPR19, CRIP1, POLM, LCK, BFSP1, DFFA, RPL17-C18orf32, FAABTP, DERL1, RPH3A, SPICE1,
PLCG2, KLHL23, KNL1, SLC1A5, NIP7, USP2, NUDT16L1, GPATCH3, IMPA2, SC5D, HINT1, CMTM3, TCF3, BNIP2, ALG2, ISCU, GNAQ, KATNA1, PKNOX1, TINF2, LIMA1, RBMS1, HSDL2, PIGN, RBM17,
ARHGEF39, STRAP, E2F1, FAM76A, KLHL22, TMEM86B, PFDN1, EEA1, HSF2, NPAT, CLCN3, CCSAP, MYO1B, MALSU1, EZR, MPZL1, MSH6, YPEL1, DPH1, MTSS1, C17orf100, C1D, RANBP1, RNASEH1, RAB3D,
NDUFAF4, CDKL3, SF3B3, GCA, ANKRD26, KIF18B, AGO1, HES2, COQ7, NDC1, ZNF473, TYRO3, WASHC4, PLCXD1, RASSF1, IRGQ, ATG13, NES, LMO7, RELT, RFNG, DROSHA, PPP1CB, KDM5D, ENO1,
DNM1L, POLR3C, SKIC2, ATIC, STRN, LRRC46, TSR1, MYRF, FOXN2, GATA2, NOS1AP, ZNF451, GCNT2, MDP1, ZC3H3, CMPK2, CDKN2B, CHD9, TIMP1, CGGBP1, GRAMD1C, H2BC5, ADGRB3, TAF13, DCAF13,
TENT4A, SNAP47, PDS5A, CA13, WDR59, TMX1, MICU2, ZER1, BAX, YME1L1, TRIM15, RNF44, HEATR5A, CYB5D2, ATP1B3, KDF1, STK40, FANCG, HBEGF, TTC32, RPL28, HKDC1, BUB1, RPL15, BMF,
GRM1, DDX17, SYT5, CLIC1, ARL5B, ZNF396, TTLL11, MPHOSPH10, CUEDC2, ARHGEF18, EPB41L5, KDM1B, MYDGF, PNRC1, VAPA, ACAD9, ACACB, PISD, ANKS4B, ELN, SLC37A3, SPRED2, ADCY9, PRKAG1, TTC14,
ZBTB33, AGAP2, SMIM1, LBHD1, CNTRL, COA8, INPP5F, SPEN, PSPC1, IFT56, RPS27L, RBM25, NAPA, C1QL1, ANKRD49, CPPED1, GTF2E2, FOXA2, LRRC1, NBPF19, MCL1, SLC16A1, WRNIP1, TREH, RRAGA,
WRAP53, DHRS13, GTF3C6, BPIFB2, CEPT1, SPSB3, C11orf68, CHCHD5, H3-3A, MRPL49, DIMT1, CHST8, CDKN3, TMEM177, RASSF5, EPHB4, CCDC74B, FOXP1, GPHRB, EEF1E1-BLOC1S5, CCDC83, PCGF5, POU2F2, RSPH3, VILL,
MCM4, GAN, ABHD17B, TESK2, C11orf98, LIMK2, ARSB, TSLIG2, PLD6, TRIAP1, TRABD2A, MYC, FAM81A, MRPS18B, SEC62, RAG1, LIPT1, PSMC1, TASOR2, CDR2, CCDC88A, USP34, NAGPA, PATZ1, RGL1,
SLCO4C1, ALDH7A1, COMTD1, UCP2, CHST13, FXYD6, ZNF554, SLC39A3, POLE3, ZNF350, PDE11A, ING1, PFDN4, ARL6IP6, IKBKG, MYCL, EXOSC8, HOXB5, CC2D2B, SELENOK, OLFM2, RBBP9, FAH, PRKDC, COMMD8,
FAM168B, IARS1, MRPL12, CFAP69, NIBAN2, PITX1, PFAS, TNK1, UBAC1, BUD13, RPRD2, SKA3, DIAPH1, TEAD4, AP3M2, NUP37, ADAR, PLAA, THUMPD2, VPS54, SDHAF3, TXNRD2, BMAL1, DAAM1, ZNF77,
MAD2L2, ZNF786, RNF11, ROGDI, ZBTB9, BRIX1, SF3A3, WBP1L, SCOC, KANSL1L, URI1, MYO15A, DDX25, SLC66A3, CDC45, KLHDC3, DNER, ZNFX1, PGAP2, LSM2, MRFAP1, CDK4, ELF2, BPGM, ZNF442,
CNPPD1, B9D2, NDUFS4, ANKRD46, USP9Y, ATAD1, NT5M, SULT1A1, MLLT1, TOMM22, CKAP2, POLE, TBC1D16, COA5, RHBDL1, CCDC88B, NCBP1, BLZF1, SCN4B, ZBTB24, STIM1, RPL5, POM121C, TSTD3P, SLC2A1,
APEH, RAD51C, LAPTM4B, ISCA1, BIRC3, POTEF, ZNF629, PRR5, SNTA1, EPS15, DOT1L, WBP4, RBM15B, KARS1, LRRC75B, GOLGA3, B3GALNT2, INTS6, WDR37, RPL36AL, ZNF620, PSMD1, RAB9A, NSD2, SYT11,
CDV3, SLC41A1, ID2, TMEM222, PCDHB8, CCDC7, NOAZFP, SART3, CSRNP2, VIL1, TCIM, SRCAP, TECPR2, RAB2A, LZTR1, GCNT3, NECAP2, SH3BP2, ZC3H7B, TRDMT1, DDX55, SCAP, ZBED6, NEDD4L, SECISBP2,
ELP3, SECISBP2L, USP13, SPTAN1, RCHY1, PDE4A, KRT19, MRPS22, GPBP1L1, ALDH3A2, FRRS1, DFFB, TMCC1, NUDCD2, NOL12, IL6ST, ATRIP, GGCX, TCTN3, PDHB, ZNF527, TBPL1, GPANK1, ESPL1, SULT1C2,
GSK3B, HNRNPUL2, CASTOR1, SPIN3, LIG4, KDM4C, CBFA2T2, SPATA33, ARHGAP32, AGPAT5, ESYT1, MRRF, UBR2, USP3, EDC4, OSR1, SLF2, TRPT1, TMEM37, INPP1, CFDP1, SVIP, ATP13A4, SP4, GDF9,
HSD17B2, RNGTT, ERCC5, DNAH14, AMZ2, OSTC, ARL4D, RPS17, MICU3, DOHH, SPAG1, RFC5, ATF6B, VPS28, CHERP, PRKRA, ETFB, HSPA2, SRSF5, SH2B1, KIAA1586, GPT, SLC2A4RG, PDGFC, ZNF551,
ATAD3A, TMEM165, FAM219A, DLX6, RRAGC, SCD, SRC, CHCHD1, SAMD4B, FRYL, RHOC, WDR46, COPS3, GNG5, COA6, ABCA10, ZFAND5, PPME1, BRF1, C5, FAM193A, SPRED1, PFN2, TNNT1, MAP2K1,
SLC39A8, TRIR, SLC13A3, TF, MIMS1, SMIM29, PSMD12, LGALS1, FKBP1A, ANKRD24, BIRC6, HMBOX1, LSM12, PTPN4, HINT2, ACOX2, LRMDA, DNAJC12, FANCA, MMS22L, FASTKD4, ZBBX, RPL17, EXOC3, TRIM32,
GNS, NXF1, HMGXB3, ZDHHC12, CA5A, ZNF501, C8orf76, GPLD1, GDNF, ARSH, PNN, DTWD1, ZNF25, CLASP2, BHLHE40, VGLL4, PELO, GNAI2, WWP2, FAM184A, APPBP2, MNAT1, CPLX2, YJU2, USP9X,
FAM169A, NDUFA10, CTTN, NOS2, KCNC1, GBA1, USP36, VCP, SERP1, DNAAF5, TFRC, HBP1, PMS2, MASP2, TRAPPC5, ELOC, TNPO1, TBL2, KANSL3, B2M, TAF4, HLTF, PLA2G4B, TBCCD1, UBL3,
LBP, KCNK12, ZNF134, EXTL2, RTF2, ERI1, DYNLT1, LUC7L, AQP7, GPX3, EIF4EBP2, NOC4L, ZDHHC2, CYP46A1, IDH1, ACSL3, PPM1N, ZNF791, C12orf57, STUB1, E2F3, RELB, WWP1, SPHK2, FAM32A,
PRCC, SMDT1, HMOX2, SH3TC1, STEAP1B, FHIP1B, RCBTB2, CPAP, NXN, DHX30, PHPT1, ST7, LAMA5, ATG4C, TLE3, ITGA7, ALG13, IGF2, CORO7, CD99, CIRBP, IFT70A, JMJD1C, SMG5, C4orf36,
DCLRE1C, ODAD1, PRMT1, MCRS1, C1orf159, ZNF664, PACC1, TMEM186, SCLT1, ITPR2, MCMDC2, PLEKHA6, ANXA9, TRAM2, PYGO2, SNRPN, H2AJ, COPB2, HAPSTR1, SLC13A5, GPAA1, NCOA7, RAP1B, FBLN7, RTN4,
SUZ12, MZT2A, ARHGEF16, PRKCA, CLK3, PTP4A1, PCIF1, ASAP2, NPLOC4, ERCC1, MEGF9, TUBA1B, IL18R1, PDXK, ZNF136, ZSCAN12, EXOSC6, SGK1, ZNF460, TTC21B, DNTTIP2, CENPT, PTPA, INTS5, ZNF337,
LDHA, TEX261, CCT7, XXYLT1, SETDB1, MRPL58, MPPE1, RFC1, NDUFB9, RPL41, SERPINF2, CLYBL, GALNT4, EVI5, RIC8A, MRPS15, DNALI1, NRDE2, ERCC6, PUS1, YOD1, ARK2N, TTK, SPAG8, PARP2,
MNMIP1, CHGB, ANTKMT, KCTD3, PXMP2, CTNNB1, HMGCL, MMD, FBXW4, WDR53, GSTM4, SYNJ2BP-COX16, CTDSPL2, BICRA, C9orf78, HEXA, MRE11, PSMD4, MRPL38, TMED10, OSBPL9, TMEM51, RAD1, MRPS31, UBE2F,
CNTNAP1, ASGR2, PTS, PHYKPL, INTS14, NOP10, CASP4, GNG4, DHX8, DELE1, DENND6B, TEX14, RANBP3, CSNK2B, WDR31, NR5A2, CNPY4, TSSC4, SLC25A26, ZNF20, EMC3, FBXO45, RNPEPL1, AMPD3, ADAM15,
PGP, ERMARD, ZNF221, SMARCC2, EMX1, TRIM67, SGK3, PDAP1, UBE2E1, RND2, PSTK, GBX2, CDIP1, MYL6, ZFC3H1, ERH, ZMIZ1, PRPF40A, ERCC6L, HACD3, TMEM238, TYMS, C2CD4A, PCNX1, NAT9,
SRRM3, C5orf22, SORBS3, CISD3, CSNK1D, DGKG, ASB13, PRXL2A, APOA5, RNF111, NME6, RAD23B, HFE, CEP295, TMC6, KRR1, FAM86B1, CCDC42, TMEM127, STXBP5L, TPM4, C16orf95, PSMB5, CARD19, LANCL1,
CYBA, DLG4, CHID1, SPTBN1, SLC25A16, HP, ALB, OLA1, ZMPSTE24, CHMP2B, PKIB, EIF4A1, TTLL12, SAXO1, TESC, ZNF569, WDR35, ZNF232, FDFT1, HIKESHI, USPL1, RAB4B, BRD3OS, ESD, TRAPPC2,
NOSIP, PPP1R13L, TM9SF3, CSTB, DOK4, ONECUT1, ARRB1, ANKRD20A4P, MRPL54, TRAF6, RPS2, UNK, AP1B1, RPGRIP1, MNS1, CASC3, TGDS, SRSF2, NCBP3, C1QBP, CEBPZ, PMEL, RNF185, TANK, BARD1,
GARS1, AURKA, ABCC3, NUP54, LSM14B, ZNF550, MTG2, RPGRIP1L, DUS3L, CCNK, PROC, CWC27, EMC7, RSPRY1, SLC35D2, NBPF15, TMEM258, ZCCHC7, ERN1, LIN54, RPL21, ZSCAN2, DDX1, TSPAN31, NOS3,
ZNF419, HES4, RPL37, SLC19A2, TEX48, NUDT22, GRIN1, PLIN4, ALKBH4, SUB1, TFDP1, EMC9, SART1, NUBPL, DGAT1, HMGN1, HAP1, ZC3H12C, PDCD2, ADAMTS6, HPS5, ACTL6B, SPMIP4, ZHX1-C8orf76, SLC2A11,
MXD1, PCNX4, CASTOR3P, NT5DC1, CILK1, SERPINA10, PABPC4, SAAL1, CALB1, BORCS7-ASMT, CDK13, VASN, SLU7, FAM47E, ZNF585A, EI24, NLGN2, ADSS1, TRMO, TIMM29, TSPYL2, MIGA1, HYAL4, INTU, BRD9,
APBB2, SLC27A4, EFHD1, TIPIN, TVP23B, NDUFA13, STEEP1, APTX, L3MBTL2, FXN, CPSF4L, DAGLB, RABL2B, LNPEP, MATK, LIG3, PDE4C, PARP1, TMEM256, SLC25A36, UGT2B7, FBXL20, PSMB6, NHP2, SMPD2,
CCDC127, TMEM39B, PCNP, AKR1C3, SLC17A5, CCL20, ITGB1BP1, NSMCE1, SMIM8, VCPKMT, RBBP5, RTEL1, POFUT2, FAM222B, RANBP9, CDAN1, FER, ZNF195, LASP1, HCN3, AGBL2, CCND3, TTC16, NOL6, RPLP1,
NCK1, ZNF594, ERI2, OGG1, H2BC17, RALGDS, ZNF510, TNFSF4, RFC4, DNLZ, TYW1, RAD9A, ZNF878, TAMALIN, MYL12B, CHCT1, NUP214, ZNF519, NDST2, OTUD5, GATAD1, MFSD1, ESYT2, LAMTOR5, MARCHF4,
TAF1B, KLHL20, TRAPPC14, ZFPM1, NR0B2, MANF, PDZD7, ABTB1, WDR72, IPO13, CES2, USP38, H2BC11, NAGLU, PIP4P2, HYOU1, MAP4K3, TBX21, FBXW8, CDK5RAP1, AGFG1, DDX41, SORT1, ITGA10, FOXO3,
ANKRD36, SEMA6A, MRPS11, ATP6V0B, SLC25A45, VAV2, RPS4X, PLOD2, DDX19A, SLCO2B1, DRG2, SUN3, GOLGA8B, HNRNPDL, RAB1A, WDR81, ANKRD36B, CYP27A1, PEX16, DUS1L, SEC14L1, SHQ1, ZNF256, DALRD3, ROCK2,
TRAPPC2B, KPNB1, GMPS, UBE3C, CWC15, BTD, CEP83, FIS1, MORF4L1, PRRG2, SYNE4, KMT5A, GNPTG, TIRAP, ALS2, INHBE, DGAT2, RBM28, IQGAP3, NAPB, RFX1, HNRNPH3, ALG11, HPS4, SP2,
USP33, FAM227B, DDX47, EML6, MRPL28, ZNF689, YIPF3, MTIF2, MSTO1, PSMB1, ANXA2, DCK, THAP11, BBIP1, TAF12, APOC3, ROMO1, SLC19A3, EPS8L2, CCNL1, TSGA10, MDH2, EDEM3, AGXT, CCDC126,
ALDH3B1, CATSPERD, TM2D1, TUFT1, SNX18, TDP2, MRPL57, PPWD1, BAP18, MAP4K5, TMEM218, RER1, SIGIRR, RPP25L, YTHDC2, RPS16, PLEKHO2, ABTB2, NFIC, ZNF624, STK25, NPDC1, GRK4, TPST1, SMIM10L2A,
IRAK2, NEIL3, AFDN, AMBP, SMARCAL1, KLF10, MTA1, SLC7A11, SERPINB6, EEF1D, RERE, MAP4K2, EIF4A3, PRTG, RAB43, DORIP1, SLC20A2, DCTN5, CRY2, SGTB, THAP6, POR, EEFSEC, GOLGA7B, RCCD1,
DNAJA3, HRAS, ALKBH1, JRK, HTR5A, SRSF10, STAT3, RNF183, PGAM1, GGA2, RPS15A, NAMPT, TBC1D5, STARD13, NFE2L2, UBE2J2, EYS, RESF1, KDM3A, MRPL19, AFF1, ATAD2, NLRC4, FABP3, LRRC40,
ATG16L2, BDH1, SRM, EIF2B5, TLE6, STXBP3, POLR2I, CYP8B1, EVI5L, PLEKHF1, SUGCT, MYO9A, AIFM2, SLC35E2B, PTPN23, EPB41, PTPRM, FDX1, TMEM8B, MRPL10, C2CD3, TMEM179B, ANGPTL6, TUBGCP3, OGT,
GPX4, SAV1, TRMT2A, TBC1D22A, GADD45B, MRPS26, MXI1, DUSP10, CCNA2, ADAT2, TP53RK, GNAO1, MAT2B, TP53I3, SH3D19, TRAPPC6B, TDRKH, ZNF266, JDP2, TRIP11, ARHGAP45, CREBRF, HAUS2, MEMO1, SMIM30,
SLMAP, DNAJC1, FIP1L1, SORL1, SMTN, KIF16B, NCBP2AS2, XKR9, ZNF598, SLC61A1, ARPC3, PPP4R3A, ZNF782, PCGF3, E2F4, CCAR2, ANGPTL8, TEX2, MRPL4, CAPZA1, ZNF564, C9, CAPZA2, PAAF1, MAT2A,
DENND10, ARL6IP1, TMEM106A, ITGA2B, REXO5, MBLAC2, MAFK, DBP, RBM23, RILP, KCNS2, PPP2R5B, FBXW2, SLC25A18, LSM14A, HS1BP3, RBM18, RFC3, ERICH6, STK4, FANCE, KAZALD1, MTCL1, PAAT, OGDH,
PSMD7, URB1, MRPS21, CGN, CCR10, MIER3, NKX2-1, CLTCL1, FAM117A, PRIM2, HSPE1, TEX19, HNRNPUL2-BSCL2, SLC30A1, TRAK1, ASCC2, C1orf122, TMED3, BBC3, TERF1, UPK3BL1, YWHAH, MIDN, NGEF, TMEM141,
ZNF280C, RPL29, EEIG1, POLR1F, B3GAT3, ADAMTS17, UBA6, GNPDA1, FSD1L, SIAH1, RPS19BP1, COG1, TMEM45B, TM2D3, SDCBP2, TTYH1, NANOS1, UBP1, PCDHGA12, SCAMP2, NBEA, LACTB2, TIGD1, TIGD4, SYN1,
EGLN2, ZNF438, EME2, RCBTB1, MCM9, ATP5PB, NGRN, CIB1, AGPAT3, PMM2, PSMA5, ITPR1, PMPCB, DUSP3, ZNF408, ABCC2, XRCC5, YAE1, ATP5MG, GJC2, DMXL1, C12orf76, MED23, ANKUB1, RABGAP1L,
MASTL, RBM7, GTF2H2C, RAD52, HSP90AB1, PURA, CUL4A, AKR1C1, TTC1, PTPN11, AMN1, NDUFAF3, PER2, DNAJA2, SCAPER, TRIM4, CYP3A43, SLC45A4, CNOT10, G6PC3, ACTR3, CP, RAD18, AGAP3, ZNF354B,
MITD1, HEXIM1, CHCHD3, FKBP14, CHPF, PHRF1, PBRM1, GRIFIN, GIN1, ZNF672, FUT6, XPNPEP3, FANK1, EML2, MICU1, UBE4B, PIGS, MYL12A, FBXO10, EIF2AK1, SLC35H1, NUDT4B, YJU2B, RNF213, FGG,
VAMP3, RASSF7, HNRNPA1, SYBU, GNAL, CRYGC, SEH1L, SOWAHD, ESYT3, APOL6, TMEM181, RPS29, EFNA3, NSMCE2, ARMH3, CIDEC, GLUL, DDX10, APOC4, LZIC, REPS1, CSTF1, ZBED8, SMIM5, ASDURF,
LRRC23, PARP12, CYLD, BCKDK, PRORP, ZNF576, UFSP1, RABGAP1, OST4, SEC61A1, RANBP6, EPHX2, GSAP, HIVEP2, CDKN2D, GON4L, TNFSF13, TXNDC11, AFMID, SEPTIN10, TMEM268, NEIL2, INTS1, SNX9, ACTN1,
CSTPP1, NSUN5, DMAC2L, DZANK1, PRR5-ARHGAP8, TOP2A, CERS2, GTPBP8, STX16-NPEPL1, ZHX1, CAST, KCNC4, RCN1, FAF2, MLEC, ZNF282, CNBD2, TXN, STXBP5, RPL34, SYT7, ACP6, NHSL1, PRAP1, UTP6,
F7, GUCD1, SLC46A1, UBE2W, KLHL31, PDRG1, NDUFB7, R3HCC1, KRTDAP, USP14, GUSB, ATP6V1C1, RAB11B, VRK3, MED26, GASK1B, TMEM248, NAT10, OBSL1, DPP9, PPP1CA, GEMIN2, NECTIN1, MXD4, ZNF837,
ZNF862, IGF2BP2, RPL10A, YARS1, FUT1, OGDHL, ZNF490, ZFHX3, JAK3, MBD6, DOP1B, HDAC7, ASXL1, PAPSS1, ZCWPW2, TBC1D4, CASP2, TRMT10C, CNOT6L, ZNF428, SRXN1, PARN, DHDDS, MTERF1, ZCRB1,
FBXL18, GSDMB, HSD17B6, NDUFB5, SCGN, CRELD2, G6PC1, CYC1, ADRM1, RIOK2, SLC9B1, SMARCD1, SPRYD7, TUSC2, KIF2C, DDX52, MPLKIP, CLN8, C18orf32, TMA16, FBXW5, FAM185A, ORM2, TNFRSF10B, MGST3,
CCT5, FKBP4, PEDS1-UBE2V1, GTF3C4, ALG10, TBCE, EIF4H, STX3, ZC3H18, AOPEP, HIVEP1, DPAGT1, NUBP1, GTF2H4, ADAP2, TIGD2, RRP15, ZNF627, MAP4, ZNF7, ABR, ATOH8, PLD1, EIF4E2, RPL7,
BMP1, CTSB, DSP, DPH7, PARP10, ENGASE, TRIM23, DSTYK, PPP2CB, ARL1, AMD1, TNFRSF10D, INVS, WDR11, CMTR2, POGK, DGKD, CD46, SHH, NQO2, ZIM2, LRRC59, CITED2, PDSS1, BCAR1,
SEL1L, GALM, POLR2J3, HSP90B1, TOP3A, SFI1, RMND5A, NDRG2, TCF12, PRKCE, NDUFAB1, KLHDC4, SLC9A8, TUBB4B, ZBTB34, ABCC10, CHMP4A, SCO1, LIN52, CLIP1, CBX5, GTF2H1, BBX, MAP3K2, GDE1,
CMBL, ZFAND6, PKDCC, NMRAL1, CDKL4, MRPL15, KCNH6, RUNX1, ERO1B, L3MBTL1, SPACA5, ZNF668, CPSF6, RUSC1, TMEM129, SLC25A5, ACBD4, BCAR3, VAMP8, CCDC71, ESR2, TFR2, CCDC40, HMGXB4, ZNF285,
EXD1, GALNT11, SGK2, RNFT2, DBI, ATP6V0A2, CXCL2, PKN3, USB1, SPOUT1, FLYWCH1, USP20, DHX29, UQCRH, PKMYT1, SLC12A1, FKBP3, ZNF226, ATF3, AKR1A1, SLC29A1, NEU3, TPI1, MBLAC1, PHF1,
TYMP, KDM4A, SIKE1, GPR158, SLIRP, RNF4, NAF1, PASK, SNX24, CACNA1G, TASP1, WDR43, VPS52, FKBP1B, APOA1, COPB1, GABARAPL1, NR4A1, PPP1R3E, ITPR3, DUSP6, SYP, OAS3, CYFIP1, ACP2,
ALG1, CTIF, ATAT1, METTL9, ZNF775, RAB3IL1, GTPBP4, PABPC1, COQ8A, RPL7A, CAPS2, KAT6A, CNNM3, JAML, RABAC1, FAU, CDK5RAP2, UBE2F-SCLY, INTS8, SLC25A1, MIS12, KDELR2, SETD3, TNRC6A, ELAC2,
GTF2I, RNF121, FBXO34, ZC3H6, LONP1, ZNF292, MED31, CACNB3, ARID2, EFNA1, CLUL1, TMEM245, PSMA6, NHERF2, USP27X, CRTC1, CNKSR3, TCEA1, PXN, TMEM25, MRPL53, HEXIM2, UTP3, GCNT1, CHN2,
ZKSCAN8, ALAS1, SCUBE1, CFL1, ELF1, GOLT1A, SCG3, CENPA, FCSK, GFM2, DIP2B, NUCB2, GPER1, LRP6, RABL2A, PCYT2, TP53, RBM33, MRPL52, B4GALT2, GTF2F1, RNF149, SEC63, SOWAHC, ATF7IP,
ZNF189, BLTP2, ZNF169, SELENOF, ALDH1A2, FN3KRP, PBK, ST7L, PPP1R15B, TENT5A, C4BPB, PAOX, BRD7, IL1R1, SLC29A3, GFPT1, OSR2, ZNF236, MCM7, SPEG, NBN, TMEM220, PCCB, KDM7A, ZNRD2,
ELOVL2, SLC2A2, INSIG2, PRPF3, UBE2D1, FMNL3, PHLDB2, IDH3B, DNAJC11, LSAMP, NCOA3, SERTAD3, SPOP, TIGD6, FOXK2, PIBF1, CCDC146, UNC80, DCAF11, KRCC1, RAB37, NUP43, BCAP31, SLC5A3, ACKR2,
APOE, PLA2G6, SPTBN4, CCDC9, POP1, SNIP1, CRYZL1, CENPK, EIF5A2, HEMK2, LSM8, PEF1, GSR, TWNK, TRAPPC10, SLC16A3, FGD4, TBC1D31, LRATD2, PTPRN, MVB12A, STARD3, CLDN4, ABCE1, NDUFC2-KCTD14,
NFKB2, TBC1D2B, SIX5, NUDT6, PRDX1, CLDN6, DNAJC24, KIF12, DAPK1, ADORA2A, CSK, GPS1, TM9SF1, CDK11B, DENND4A, CFB, ZNF106, GLT8D2, HSD11B2, NME1, PRR7, VDAC2, ZC3H11A, CLK1, MGST2,
MTFMT, ISG20, LENG8, PPP1R42, ICAM5, GFOD1, TMEM179, TOP2B, SOCS3, ZNF491, RRM2B, NLN, GAREM1, FHL2, PDHA1, CABLES2, FOXN3, FCHO1, ACOT13, IBA57, BZW2, SLC43A1, REL, BBS4, HSPD1,
ARHGAP5, ZDHHC13, POLA2, SMAD3, OSBPL3, RRP8, COMMD2, XRCC3, SEC61B, ZNF225, MRPS34, TOP6BL, GCSH, C5orf63, VASP, INO80B, UQCR10, ARHGAP17, TARBP1, CBX7, APBA3, CFAP74, SGPP1, FKBP7, CCZ1,
PRPSAP1, PIEZO1, COBLL1, ATM, SLC9A5, GGA1, CDC16, XRCC6, CUL9, USP40, GRK6, ZFP30, AHSG, MRPL45, SYT1, CHMP1A, ERGIC1, LATS1, MGST1, GMPPB, ZNF836, C1GALT1C1L, SLC35B4, FANCD2, PRKCH,
HES6, DERL2, ENO2, NIT2, RETREG2, PLXNB3, UNC13A, WASHC5, ABCC6, SLC8A2, ZUP1, GAPDH, NFKBIL1, NSFL1C, IRF2BP2, EPC2, ATG2A, PLEKHA8, TMEM106B, CLTC, CFAP99, FKBP9, CLU, ANAPC5, SRA1,
COPS7B, SHANK2, FGFR1, UBC, MRPL40, TZMP1, PSMD14, PRKACB, GLUD1, RHBDF1, PREP, ANGEL1, H1-2, SORBS2, G6PD, PBLD, ADO, MED22
